Organism: Saccharomyces cerevisiae
Source: YeastEnrichr library KEGG 2019
Set type: genes taking part in a curated pathway

Genes (11):
BUD16, BUD17, PDX3, SER1, SNO1, SNO2, SNO3, SNZ1, SNZ2, SNZ3, THR4

Gene set: Vitamin B6 metabolism
